dilated cardiomyopathy 1D
Rattus norvegicus, Alliance of Genome Resources disease annotations

A dilated cardiomyopathy that has material basis in mutation in the TNNT2 gene on chromosome 1q32.

Identifier: DOID:0110426
Synonyms: CMD1D
Parent terms: is a autosomal dominant disease; is a dilated cardiomyopathy
Evidence codes: IEA electronic annotation

Associated genes (1):
- Tnnt2 (troponin T2, cardiac type): implicated via orthology, IEA based on TNNT2 (Hsa), Tnnt2 (Mmu)
